Organism: Rattus norvegicus
Source: Alliance of Genome Resources disease annotations
Evidence codes: IEA electronic annotation

Associated genes (1):
- Fgfr2 (fibroblast growth factor receptor 2): implicated via orthology, IEA based on FGFR2 (Hsa)

Disease: bent bone dysplasia syndrome 1
A bone remodeling disease characterized by poor mineralization of the calvarium, craniosynostosis, dysmorphic facial features, prenatal teeth, hypoplastic pubis and clavicles, osteopenia, and bent long bones that has material basis in heterozygous mutation in the FGFR2 gene on chromosome 10q26.
Identifier: DOID:0060992
Synonyms: BBDS1; FGFR2-related bent bone dysplasia; perinatal lethal bent bone dysplasia
Parent terms: is a autosomal dominant disease; is a Bent Bone Dysplasia Syndrome
